Gene list: GOBP_NEUTROPHIL_ACTIVATION
Species: Homo sapiens
Database: MSigDB 2026.2.Hs, GO biological process
Description: neutrophil activation
Exact source: GO:0042119

Members (42):
- STXBP3 (syntaxin binding protein 3)
- IL16 (interleukin 16)
- CLEC12A (C-type lectin domain family 12 member A)
- PRKCD (protein kinase C delta)
- CD300A (CD300a molecule)
- FCAR (Fc alpha receptor)
- TNF (tumor necrosis factor)
- CTSG (cathepsin G)
- MIR125A (microRNA 125a)
- ITGB2 (integrin subunit beta 2)
- KMT2E (lysine methyltransferase 2E (inactive))
- CAMP (cathelicidin antimicrobial peptide)
- SRC (SRC proto-oncogene, non-receptor tyrosine kinase)
- ANXA1 (annexin A1)
- CCL5 (C-C motif chemokine ligand 5)
- TYROBP (transmembrane immune signaling adaptor TYROBP)
- SYK (spleen associated tyrosine kinase)
- PLPP6 (phospholipid phosphatase 6)
- CXCL6 (C-X-C motif chemokine ligand 6)
- TRAF3IP2 (TRAF3 interacting protein 2)
- CXCL8 (C-X-C motif chemokine ligand 8)
- PTPN6 (protein tyrosine phosphatase non-receptor type 6)
- CXCR2 (C-X-C motif chemokine receptor 2)
- LILRA2 (leukocyte immunoglobulin like receptor A2)
- F2RL1 (F2R like trypsin receptor 1)
- GRN (granulin precursor)
- ANXA3 (annexin A3)
- ITGAM (integrin subunit alpha M)
- DNASE1L3 (deoxyribonuclease 1L3)
- SPI1 (Spi-1 proto-oncogene)
- DNASE1 (deoxyribonuclease 1)
- FCER1G (Fc epsilon receptor Ig)
- CXCR1 (C-X-C motif chemokine receptor 1)
- PRG3 (proteoglycan 3, pro eosinophil major basic protein 2)
- PLA2G2A (phospholipase A2 group IIA)
- PTPN11 (protein tyrosine phosphatase non-receptor type 11)
- VAMP7 (vesicle associated membrane protein 7)
- IL15 (interleukin 15)
- STXBP2 (syntaxin binding protein 2)
- CD177 (CD177 molecule)
- FCGR2B (Fc gamma receptor IIb)
- PREX1 (phosphatidylinositol-3,4,5-trisphosphate dependent Rac exchange factor 1)
